microRNA set: GO0010715 regulation of extracellular matrix disassembly
Species: Homo sapiens
Database: miEAA, miRWalk GO mature

microRNAs (13):
hsa-miR-10a-5p, hsa-miR-125b-5p, hsa-miR-155-5p, hsa-miR-193b-3p, hsa-miR-199a-5p, hsa-miR-200b-3p, hsa-miR-208a-3p, hsa-miR-21-5p, hsa-miR-222-3p, hsa-miR-30c-5p, hsa-miR-31-5p, hsa-miR-335-5p, hsa-miR-9-5p
